Organism: Mus musculus
Source: MSigDB 2026.2.Mm, Mammalian Phenotype Ontology

Members (52):
- Myh3 (myosin, heavy polypeptide 3, skeletal muscle, embryonic)
- Pdgfra (platelet derived growth factor receptor, alpha polypeptide)
- Msgn1 (mesogenin 1)
- Dock1 (dedicator of cytokinesis 1)
- Myf5 (myogenic factor 5)
- Trim72 (tripartite motif-containing 72)
- Lbx1 (ladybird homeobox 1)
- Dmd (dystrophin, muscular dystrophy)
- Wdr19 (WD repeat domain 19)
- Creb1 (cAMP responsive element binding protein 1)
- Dmrt2 (doublesex and mab-3 related transcription factor 2)
- Myod1 (myogenic differentiation 1)
- Flnc (filamin C, gamma)
- Abl1 (Abl proto-oncogene 1, non-receptor tyrosine kinase)
- Kdm6a (lysine (K)-specific demethylase 6A)
- Mecom (MDS1 and EVI1 complex locus)
- Mapk14 (mitogen-activated protein kinase 14)
- Kmt2a (lysine (K)-specific methyltransferase 2A)
- Myf6 (myogenic factor 6)
- Ep300 (E1A binding protein p300)
- Rela (Rela proto-oncogene, NFKB subunit)
- Dll1 (delta like canonical Notch ligand 1)
- Tbx1 (T-box 1)
- Itgb1 (integrin beta 1 (fibronectin receptor beta))
- Aph1a (aph1 homolog A, gamma secretase subunit)
- Prmt7 (protein arginine N-methyltransferase 7)
- Mesp2 (mesoderm posterior 2)
- Pax1 (paired box 1)
- Prdm1 (PR domain containing 1, with ZNF domain)
- Capn6 (calpain 6)
- Gab1 (growth factor receptor bound protein 2-associated protein 1)
- Nkx2-5 (NK2 homeobox 5)
- Trio (triple functional domain (PTPRF interacting))
- Disp1 (dispatched RND transporter family member 1)
- Six1 (sine oculis-related homeobox 1)
- Dll3 (delta like canonical Notch ligand 3)
- Dusp1 (dual specificity phosphatase 1)
- Slk (STE20-like kinase)
- Sox15 (SRY (sex determining region Y)-box 15)
- Rtel1 (regulator of telomere elongation helicase 1)
- Mymk (myomaker, myoblast fusion factor)
- Foxk1 (forkhead box K1)
- Myog (myogenin)
- Cxcr4 (C-X-C motif chemokine receptor 4)
- Tmem182 (transmembrane protein 182)
- Met (met proto-oncogene, receptor tyrosine kinase)
- Mymx (myomixer, myoblast fusion factor)
- Rbl2 (RB transcriptional corepressor like 2)
- Pax3 (paired box 3)
- Myof (myoferlin)
- Arhgap26 (Rho GTPase activating protein 26)
- Meox2 (mesenchyme homeobox 2)

Gene list: MP_ABNORMAL_MYOGENESIS
anomaly in embryonic formation of muscle cells or fibers
Exact source: MP:0000729
